GO term: regulation of intracellular mRNA localization
Species: Drosophila melanogaster
Database: Gene Ontology annotations
Description: Any process that modulates the frequency, rate or extent of intracellular mRNA localization.
Identifier: GO:1904580
Synonyms: regulation of establishment and maintenance of intracellular RNA localization; regulation of intracellular mRNA localisation; regulation of mRNA localization, intracellular
Parent terms: is a regulation of localization
Regulates: regulates intracellular mRNA localization
Child terms with annotated genes: regulation of germ plasm oskar mRNA localization (25); regulation of bicoid mRNA localization (2); negative regulation of intracellular mRNA localization (1); positive regulation of intracellular mRNA localization (4)
Aspect: biological process
Evidence codes: IMP mutant phenotype

Genes annotated directly (3):
- l(2)gl (lethal (2) giant larvae): involved in, IMP PMID:29580384
- aPKC (atypical protein kinase C): involved in, IMP PMID:29580384
- mira (miranda): involved in, IMP PMID:29580384

Further genes annotated to more specific terms (26):
mago, bic, spn-E, exu, Syx1A, Rop, tsu, Cmtr1, enc, aft, Syt1, stau, didum, aub, par-1, cup, Rab11, klar, spn-F, TER94, Khc, Lasp, Pka-C1, swa, cnc,
mael
